microRNA set: PCDH1
Species: Homo sapiens
Database: miEAA, miRTarBase mature

microRNAs (2):
hsa-miR-495-3p hsa-miR-5688
